papulosis
Homo sapiens, Harmonizome dataset GeneRIF Biological Term Annotations

Set type: biological term
Association: gene-biological term associations from literature-supported statements describing functions of genes
Measurement: association by literature curation

Genes (9):
- PTGS2 (prostaglandin-endoperoxide synthase 2)
- PPARG (peroxisome proliferator activated receptor gamma)
- MAPK3 (mitogen-activated protein kinase 3)
- TNFRSF8 (TNF receptor superfamily member 8)
- CCNE1 (cyclin E1)
- CCND1 (cyclin D1)
- CDKN2A (cyclin dependent kinase inhibitor 2A)
- MAPK1 (mitogen-activated protein kinase 1)
- TERT (telomerase reverse transcriptase)
